microRNA set: NONMMUG006591
Species: Mus musculus
Database: miEAA, NPInter precursor

microRNAs (3):
mmu-mir-212 mmu-mir-27a mmu-mir-27b
